# HDAC1 (part 4 of 4)

Organism: Homo sapiens
Source: Harmonizome dataset ENCODE Transcription Factor Targets
Set type: transcription factor
Association: target gene-transcription factor associations by binding of transcription factor near transcription start site of gene
Measurement: transcription factor DNA-binding by ChIP-seq

histone deacetylase 1. Histone acetylation and deacetylation, catalyzed by multisubunit complexes, play a key role in the regulation of eukaryotic gene expression. The protein encoded by this gene belongs to the histone deacetylase/acuc/apha family and is a component of the histone deacetylase complex. It also interacts with retinoblastoma tumor-suppressor protein and this complex is a key element in the control of cell proliferation and differentiation. Together with metastasis-associated protein-2, it deacetylates p53 and modulates its effect on cell growth and apoptosis. [provided by RefSeq, Jul 2008] (NCBI Entrez Gene Database, 3065)

Genes, continued:
HP1BP3, SHFL, POFUT3, SERINC5, CRTC1, SELENOI, AFG3L1P, PPWD1, PLOD2, MTX3, NUDT19, OPTN, GPT2, EGFEM1P, RTN4RL2, PKP3, CENPW, LOC441455, FZD7, FERRY3, SLC25A11, NEDD4L, ASAP1, HNRNPDL, BST2,
OMP, AHSA2P, LYRM1, B3GNT6, CYB5R2, ARHGDIG, LARS2, CRADD, PMEPA1, HEMGN, RBPMS2, NIPSNAP3B, MYLK, CELSR3, NOSIP, RABL2B, NEIL3, OR9A4, PSMD13, CYP46A1, NUS1, LIMA1, CHID1, POC5, CAMTA2,
MTMR2, DNAJC25-GNG10, DUSP29, NMNAT1, MIR1178, MIR124-3, ALS2CL, NLE1, NCMAP, PMS2P1, FXYD4, RP1L1, MRGPRD, GCKR, SMARCD2, HBA1, FICD, CYP2D6, PSMB1, C11orf24, HDAC1, PADI1, ANKRD63, LMBRD1, NAXE,
NUDT6, NECAB2, LHX1, SMAD5-AS1, IFI27L1, POGZ, GFOD1, ESCO2, MMP15, CFL2, L2HGDH, PIM3, DEF8, LOC100507577, NATD1, POU4F2, PRPF4, ADD2, AK9, EMC1, QRICH2, TOGARAM2, MOSPD1, PPP3R1, IRAG1-AS1,
FAM163B, IL36A, NBPF3, DNAJC11, GLT8D2, SHOX, NDUFV2, PRSS50, SLC25A16, DACT3, PVT1, FAM133B, P4HTM, BUB1, SLC44A1, MAT2B, GLIPR1L1, RASGEF1A, KCTD7, MIS18A, IRF2, FBXO44, PRPH, LOC648987, SMAD1,
CXCL10, CLK4, RNASE10, HCRTR1, TENT5A, CCDC15, RBFA, MIR210, ILF3, LOC399815, PMPCB, PLPPR1, ITIH4, RELA, PPM1N, DALRD3, CCDC85B, ADAMTS20, PSEN2, SRARP, EPB41L2, BCKDHA, NDUFV3, NF2, NDUFB4,
MSL1, OR8G2P, ESPL1, ELP6, SLC41A1, RPL31, NCCRP1, LDAH, MIR4273, GDAP1, SLC12A4, APEX1, PVR, H2AC21, RHBDD1, PHF19, POLDIP3, RBM34, GPR183, LEFTY1, KCNE3, MED25, GRIN2A, ARV1, MCF2L,
FANCG, NMI, NAA30, NR2F1, BICDL3P, PTP4A3, PAN3-AS1, CAP1, PEMT, SKI, RBP1, CEP57, CABP1, PDE7A, ABRAXAS1, CALHM4, ANXA5, AKAP7, FOXJ2, NICN1, MRPL42P5, SELENOO, RAET1K, PTBP3, PPP1R13L,
CKAP2L, FARS2, UQCC6, KRTAP12-2, ATG9A, PCDHA10, CHSY1, CYP4B1, MAJIN, HSPB2, ERI1, VEGFD, GJA4, CHCHD1, KIF26A, ACOT9, CTSL, RRAGA, DOK5, CHP2, CUEDC1, CHN1, RDH14, MIR200A, CALHM5,
IFI35, HSP90AB1, LOC728175, PIK3AP1, PHF11, CEP128, MIR4434, LINC01816, CLTC, MIR181B2, ACAD9, PTPRH, RSBN1L, RPTOR, MIR940, BABAM2, FOXN4, NFKB1, ITIH3, HIGD2A, OXNAD1, RDH16, MIOS, FDX1, POLR1D,
NAT9, DNTTIP1, ACCS, GPR63, NAPEPLD, CHIC2, PSMB2, EGLN3, INTS10, ARHGEF26-AS1, RPS6, SMIM26, SERPINB6, KTN1, OR8K1, AAK1, SHTN1, OR4D10, PFDN4, MYADML, CDPF1, HSDL1, LIN9, PRELID2, ABHD14A-ACY1,
COA6, ATF7IP2, AKR1B15, PTGER1, DENND4A, ADAM15, APOC2, ARID3C, ANKS4B, MGAT2, DNAH9, NR4A2, RNF145, LOC100506368, DROSHA, FADS1, BICD2, IL17RA, LOC100288974, MTFR1, EPN1, SEC24A, GRPR, MIR4492, PELI2,
NFKBIE, KIF26B, ATP1A3, NFAT5, HCN3, DRC12, NDUFAB1, CDYL, GLIPR1L2, PLIN4, SLC34A2, GOLGA1, DDB2, IL21R, GMPPA, LOC643770, RNPEP, MFGE8, PRND, PRMT5, APIP, MIR376B, ANKRD46, FABP5P3, NIPAL1,
MESD, GEMIN6, COX7A2, DOCK6, MPND, GPNMB, EFCAB11, ONECUT1, ELK1, HMCES, ACOT7, C1R, MRPS30, GSDMC, CCDC43, IFRD2, LMBR1, DMAC2L, FANCI, GNG3, R3HDML, ARIH2, AEBP1, CIBAR1, PTPA,
ETAA1, RRP7BP, RASAL2, PCSK4, HPS3, NCKAP1L, AMT, MKRN2, CSTF1, LAMP3, SFXN1, SLC35G2, CITED1, KLF6, SLC20A1, LIN52, GRIK1, CATSPERD, PNISR, KDM2A, RCBTB2, PSAT1, LDLRAP1, PCBP4, ACOT8,
PRSS38, NEURL1B, PAPSS1, SLF1, EIF4G2, PTGER3, SLC2A4, NAGPA, CACNG5, RHBDD3, RNASET2, HBA2, RANBP6, DBI, BICRA, HBBP1, RCBTB1, CD300A, RHOXF1, ATF1, IFNLR1, SCARB1, SLC52A1, GCN1, ATXN7L3B,
ALG10, OR51B2, GOLGA7B, LOC339874, SMARCC2, NYNRIN, ENTREP3, LAX1, PDPR, CPXM2, KLHL11, ARAP3, MIR557, ITPR1, EZH1, ACADM, SBF1P1, HS1BP3, FLVCR2, H3P6, GLUD1, MIR4781, SLC25A4, GMFB, PTPRR,
FAM81A, KIN, ASB9P1, ABHD15, RBM17, ANKRD42, MEF2A, ERLIN2, PNMA2, YWHAH-AS1, PHYHD1, GNS, JMJD6, PIP5K1B, AK4, NUP205, SIGLEC17P, PELP1, CDC73, MDH1B, QTMAN, PPP1R3F, CTSH, ABHD13, RNMT,
RWDD2B, POGLUT1, C1RL, CD58, MIR1281, HOMER2, KRTAP21-3, TMEM131L, SIDT1, CLSTN3, IL11, DCLK2, FAF1, ITGA2B, DEFA6, ARHGAP1, ATRIP, NFU1, OAT, SKA3, ATP5F1C, ANO5, PRKDC, ADGRL1, LRP12,
ACOX1, FAAP24, KLHL6, CAAP1, MIR1182, GLG1, RFFL, FASTKD1, FBH1, OR2T1, NPTN, SLC6A8, LY75-CD302, IQCE, EFCAB7, ANKRD9, CAPS2, AIMP2, FKBP15, CAMK2B, KCNK12, SGMS1, RHEBL1, LDHB, RPN2,
LNX2, LAP3, NEFH, H3-3A, HSD17B11, MORF4L2, NT5C3B, APCDD1L, MIR7-3HG, GNAI1, LOC284632, NCKIPSD, FFAR2, APLN, KIF13B, SLC2A11, GNB1, SCG3, ORC1, DVL2, MMP25, CTPS2, MED8, ATP13A2, GPR3,
NCR3LG1, PRDX6, ITGB8, CLMB, EFTUD2, ALPK1, SCAF8, AMFR, CARHSP1, SNHG29, FOS, GGT5, COXFA4L2, DNAJC28, PELO, FBXL4, PTGR1, MLKL, ABCA15P, CSTB, KIF27, BRAF, KAT7, OTUD4, KIF5A,
RPL29, ERVK13-1, SGF29, LOC729911, CALML4, PSEN1, ADRA2A, NRIP3, SLC7A9, PLAGL1, FRG1BP, H1-2, NYX, BATF, QPCT, HARS2, ARL5C, KCNIP1, APOBEC3C, RNF20, MRPL41, YJU2B, CAPZA1, ICAM5, PCGF2,
EFEMP2, BBX, CCND2, KIAA0513, FREM1, SLIRP, LOC100129924, ATF6, RSAD1, C1orf220, MDM2, NEK9, PARD6B, PIGQ, SLC71A2, NLK, SCUBE2, C11orf52, MICOS13, H3C7, NPR3, DNAH1, AP2S1, GRK3, C1D,
FN3K, CALY, LSM14A, MIR4276, REPS2, JMJD1C, ESD, MAPDA, NOL12, RAD23A, SAP30BP, ADPRM, H3C2, BCL2A1, ERMP1, ATXN7, PIK3CB, KCNK13, DIS3L2, GAGE7, PIK3IP1, AMZ2, OR1J4, MTSS2, SLC38A7,
LYRM4, SLC26A9, MTFP1, CD52, PHIP, NOC4L, GTF2I, GRK2, GSTP1, PP12613, BYSL, CEBPD, GTF2A2, GNPTAB, RPRD2, SMAD2, GLB1L, FAM181B, RPAP1, ABTB3, C9orf40, FEM1A, EEIG2, SLC30A4, LRRCC1,
H1-6, RELL1, CNOT4, CKMT2, LRFN4, CFAP126, FLT1, TMEM266, GPR68, CAMK1, SH3RF1, IL36B, PITX3, FBXW12, RRAGC, METTL15, ACAT2, DARS1, MIR3196, PLA2G4C, MYBL2, PIGT, SEC14L1, COL4A6, SLC22A5,
IL10RA, SLA, RBM8A, RSU1, CLDN12, LOC100133315, CTBP1, NDUFA3, SLC27A1, GAREM2, CLYBL, NOLC1, HPRT1, H1-3, PHLDB3, NPM1, SLC8A2, CEP78, ALKBH1, A1BG, EFCC1, LMNB1, DOP1A, IL4, RAB20,
NINJ2, PMS2P3, RPL26L1, POGLUT2, EDARADD, MED18, CCS, RASGRF1, DCBLD1, MIR381, EIF1AD, KHDRBS3, LOC100507634, GNG13, INVS, LOC100287632, SEC22C, LOC100506083, CD82, PDP1, CALCOCO1, HMGB2, POLE, AGBL3, KCNAB2,
ANAPC5, NAPSA, CARNS1, MPV17L2, FCER1G, E2F4, GARS1, FBXO36, CMTM3, LCAT, DBNDD2, ICA1, MRPL53, THAP12, MMD, AURKB, KIZ, CSAG1, BNIP5, SLC75A1, SLC2A10, APPL1, MIR569, MAGI3, CCL24,
SCFD2, CAPN3, OSBPL3, FRK, FN1, MIR1227, AAMP, HIBCH, ABCC3, NIPSNAP1, SPINDOC, GAPDH, ATP10A, PTPDC1, MECP2, COL7A1, ITGAV, LOC100507600, C11ORF48, ABCB7, GPBP1L1, PARP10, BTN2A2, KLHL32, GALNT4,
OVCA2, LTO1, PROCR, LINC00685, PPP2R5B, SLC26A11, PPARG, HSF2, PLD4, FLJ41941, FOXG1, MRPL15, MIR9-1HG, MYO9B, ASIC4, ATF5, LOC100128682, COX6B1, SPRING1, ADAMTSL2, SLBP, DNASE1L1, MIR3688-1, GTSE1-DT, S100A6,
LOC100507389, HOXD10, EIF2B3, ADAMTS9-AS2, TASOR, AMIGO2, NDUFS6, DNMT1, OGDH, METTL22, BBS1, FOXL2, MYCBP2, LMCD1, OSM, RABEP2, GHSR, NOS1, PPP2R1A, AGAP2, SLC24A1, GNA15, ALKAL2, RCOR1, APBA3,
KIF20A, JOSD1, ANP32A-IT1, RALB, ERBB3, GGCX, MRM2, GYS1, LIX1L, AFDN-DT, LOC257396, KIFAP3, GPD1L, MYO5A, SIRAL2, MARCHF3, CNOT2, CTSC, LOC283731, MIR3138, FGF12, IL4I1, PTBP2, PTRH2, RPL13AP5,
RPL19, MIR1-1, SCAF1, C9orf43, PIERCE1, MAIP1, GAD1, PRCD, SCUBE1, GTF2B, ARHGEF15, HMGN3, PKD1L2, LCN15, CILK1, RSRP1, EDEM3, PLCG1, ARHGEF1, AXL, C6orf62, MAGEC2, KLHL41, COX10, GINS2,
GCLC, PPP6R3, MIR548N, LIN7B, MIR766, MECR, FLYWCH1, C18orf32, CYP4V2, PAN2, RBM23, EEPD1, MAGEA4, HCCS, PDE4B, OR13G1, FAM156A, OR4M2, NCBP3, SEMA5B, MON2, RPL34, MAN2B1, LYNX1, GPR87,
PLEKHB1, CNTROB, CDK1, ITGA11, RPS6KA1, RIOK1, PAIP2B, MIR3610, CREBRF, RAB2B, NDUFB9, HSPA1L, C19orf33, NPR1, SCARNA13, C4orf33, DCK, BCL7C, FBXO24, PXMP2, GPATCH8, DNM2, MIR4700, PPP1R16B, GABRP,
ERI2, KIAA0586, MIR155, MARCHF7, SLC4A1, ANG, MIR718, EPHA8, RAB4B, OR10H3, RILPL2, GGN, OR52E4, RBM33, RAPGEF6, CARD9, IL13, DRG2, TNFRSF10A-DT, RNU4ATAC, SLC39A2, CRAT, EXOSC10, NDN, ASTE1,
FAM50B, CCDC90B, FBXO25, PNKD, SLC3A2, DDX1, FSAF1, MIR3074, C3orf38, PRDM10, DEPTOR, FIP1L1, RPL39L, KCTD19, PRR5-ARHGAP8, SPEN-AS1, SAYSD1, LINC00652, RSF1, PITRM1, KIFBP, MAD2L1, MIR4497, FARP1, GPI,
EMG1, GTSF1, PIBF1, AAGAB, PLXNB1, GOLIM4, GALNT16, NDRG2, S100PBP, FTSJ3, PRP4K, LOC283332, SHOC2, GJC2, CYB5A, HIC1, FBXO45, IRAK1BP1, MEAF6, H6PD, NIF3L1, KAT6B, GCAT, MIR1226, LOC283922,
EID1, SENP3, MIR4633, LEMD3, CALR3, DDX41, ATP6V0D2, RNF41, KLF4, GDPD3, BHLHA15, ENO1, MICALL1, NOP9, IL20, GTF3C4, MAP3K10, CDC42, DOC2GP, MANBAL, CTNNBIP1, NRIP2, ITGB3BP, BEST1, GPC2,
LUC7L, RNU12, MIR4756, MICAL2, KIF3A, NCBP2, HAUS2, OXR1, MTVR2, PSD4, MRPL3, MIR4498, LLPH, IFRD1, GTPBP1, GOT1L1, SLC23A2, CHIC1, NECTIN4, KCTD15, CD164, MRS2, RAB3GAP1, LYPLAL1, LIN28A,
HSF2BP, GH2, COQ9, C3orf18, CSNK2A1, ALKBH5, NEK10, APOBEC3D, PLEKHA6, TMEM268, NAXD, MAK, PIGL, ASB9, SMARCA2, LOC729506, CNP, SHMT1, PGBD1, ESRRA, CDK18, GORASP1, RBM4, R3HCC1, PLEKHH3,
MIR3654, LRP5, MACROD1, NRDC, IKBKB, SLC25A32, MIR106B, CAPNS1, CCDC148, MMP11, DCLK1, ITPR3, KNCN, CDC26, POFUT4, HES7, CNR2, ASPH, C8orf58, SIDT2, MASP2, MGST1, MMAB, FBXL17, MOB2,
C5orf34, DNASE1, ABCA4, PKP2, HTR6, CFAP73, PIR-FIGF, RRM2B, CLDN11, SH3GLB1, GFPT2, COXFA4L3, CNIH4, BMS1P4, OR2A2, KCNG3, DRD2, SH2D6, REM2, ITM2A, LRRC8D, PRKACB, KIF1B, ASB3, DNLZ,
BPIFA3, BOP1, KBTBD7, LOC100133091, PPBP, FYN, ATP9B, MDH1, ATF3, SMC1A, PLXDC2, SAMD9, LOC100130691, SIX1, SETD1A, CMBL, RAB8A, NEDD4, EID2B, PHOSPHO2, ATP1B2, GCK, MAN1B1, DENND1C, CARD14,
ACER2, FGFBP2, HINT1, LZTS2, SERPINE1, MIR138-1, ARMCX1, CIAO1, NNMT, SLC9A3, PCP2, ABHD18, CELA2A, CNKSR3, COQ7, MICAL1, NMBR, HSD3B1, TENT4A, DNAL4, CLTA, BPIFB4, BAX, MAN1A2, SLC16A6,
SMAGP, CREB3L1, FAM229B, EEF1E1-BLOC1S5, IFT20, BUD13, KPNA5, MRPS33, MIR636, LOC646862, RAD51B, HBEGF, IRGQ, PEX11A, MIR3194, NECTIN1, MAEA, MAF, MAGT1, PPP2R2B, KCNMA1, SARM1, FRMD4B, NUP54, ARF3,
LOC100507194, GID4, GPR162, GLB1L3, BRAT1, PTPRF, SHD, MACROH2A2, PRRT2, CLEC11A, PTER, DYNLT3, FBLL1, MAFF, PNPLA7, ENC1, MIR376C, NEXN, RSPH3, EOGT, CD3G, LYG2, RMDN1, PSMB10, RANBP3L,
CFAP61, CD248, GPHA2, NDUFV1, DHX9, POU3F2, SCO2, MAN1A1, PRELID3B, SLC25A21, PKD1, SCRN3, MBLAC2, ALDH1B1, EIF1B, H2AC4, BIRC6, RPS6KL1, MRFAP1, C12orf43, IL17RD, IFTAP, BEX2, EXOC6B, PCDHGA4,
ACY3, LMNTD2, RBM42, MSH2, KIF25, BARHL1, MTO1, ABCD1, EHD1, LINC00244, DICER1-AS1, CACNG2, MIR23C, SARNP, ATP2A3, NOM1, PRR7, FBXO5, BBS10, IQCK, LOC100507053, SAXO2, MIR3199-1, GTF2F2, MCAT,
CEP170B, BEND3, LOC100506469, RHEB, AP4M1, DNER, JARID2, C9orf72, GSDMA, RADIL, DSCR4, NAA15, GSDMD, BCL6, COBLL1, C14orf180, PLA2G6, MTOR, LMO1, MIR198, STPG4, LRRC8B, NBPF15, DDX47, NXT1,
VCF1, GTF3C1, MIR762, EPHB6, NSD1, PSMD1, DNAJB6, RNF26, CNNM2, MARS1, DNMT3A, KLC3, OR2AG2, CDK5R2, SLC35A5, NUDC, RBM20, PSMC5, DNAJC2, ARL4A, GLRX3, MAPKAPK5, DAZAP2, SEPTIN9, NIT1,
ATRAID, RET, COPB1, KLHL17, MCF2L2, CYP8B1, PRKACA, GPR20, EEF1B2, CLPTM1L, LRRC43, FHIP2A, GPR83, CLDN8, CCDC140, GGA3, SARS1, RTRAF, MUM1, EFNA4, ATRX, MPV17, LOC286059, MIR376A2, MIR218-2,
ORC2, DCAF8, DNAH14, CDK2AP1, MMAA, CFH, PEX1, COL4A2, POLR3D, CBX2, NIBAN1, N4BP3, FDFT1, LGALS12, ERAP1, PAIP2, CFAP210, GPR137C, LEO1, GCA, NOTCH2NLA, JAML, RBM38, ANKMY2, ABHD11,
MYBPHL, FADS6, HEY2, FBXO9, LOC100129534, ACTL9, DNAJC27, GOLGA8B, MAGOH, TMEM277P, MROH8, LMNB2, RPS27A, LOC100506804, ITCH, BTAF1, LOC100130899, EEF1E1, CFAP276, TMEM121B, NUP58, GSDME, LRRC28, MIR1234, AMPH,
AMER1, SHISA8, GDF11, FECH, SERP1, PNPLA1, KLHL23, MRPL46, CHST12, POLE4, RARS2, EGR2, RASL10B, FIRRM, CHRNA9, ANTXR1, ETS2, GABRE, GINS4, GKAP1, AMD1, RMI2, GH1, FKBP10, OR6V1,
ABCG8, CHRNE, RIC1, CELF3, BRPF1, EIF4H, DHX29, FLJ45513, DMKN, POLDIP2, PPP1R7, GPRASP2, ADAM8, ISOC2, EIF3D, MIR99AHG, FYCO1, ARHGAP36, LOC100133286, GALNT6, ELOVL1, LOC100190940, CST6, CASKIN2, NDUFC2-KCTD14,
PIGP, IFITM5, SIRT1, MIEN1, GALK1, DNAAF2, PLEKHM3, NADSYN1, EYA1, RNF43, BTBD17, GPATCH3, DERA, L3HYPDH, GLMP, CDRT15P3, MIR660, POLR3K, MLN, ADGRF4, RHOBTB3, PFKFB1, CD2, ADORA3, GMFG,
MIGA1, ANKRD34B, SEM1, RAD9B, SMCO4, ATAD3A, COMMD3-BMI1, CEP290, PAXBP1-AS1, DNAJC19, FAIM2, LSM7, RUMY1, PRKCQ, MFSD12, MACF1, LILRA2, KDM3B, NOVA2, BCAS2, ITSN1, RAMP2, MIR3128, RPL21, CGREF1,
LOC100134368, MST1P2, HPF1, EEA1, AIG1, COMMD7, KCTD9, KISS1R, EIF4A3, NAA40, KLHL40, SLC35E4, CHMP5, SLC66A1, RER1, AP4E1, MLX, RABGGTA, NPY1R, ITPRIPL1, IDI2-AS1, MIR623, DPP10, LYST, SAGE1,
KLF13, PDE6A, CNIH3, GSTM4, HOXB3, DKFZP434J0226, LOC285484, CRYBA4, CENPV, ARHGEF11, DGKG, MAD2L1BP, LINC00159, CKS2, FKBP5, SLC26A4, POLR2H, INO80B-WBP1, PRKCI, MAP3K6, GRM8, AGT, EDC4, LAPTM4B, MOSPD2,
MOCS2, DPYD, B3GNT1, CTNNA2, INPP5B, GPSM2, PDRG1, PSMC6, DNMT3L, CNRIP1, PHKG2, PLAAT3, GLRX5, ATOH7, RBL2, CETN2, CSK, PATZ1, ETF1, ERGIC2, ARHGAP20, MIR620, H3C10, CSNK1E, CARMN,
GNAI2, OR2F2, RMP64, SDHAP2, RBBP6, CD63, COXFA4, SLTM, PSIP1, JPH1, G3BP2, RNF185, MUC1, NSMCE2, GPR101, NOXO1, MTHFD1L, PUS7, CCT6B, OR2L13, RPS20, ARHGAP45, POLR3C, H4C13, CWC27,
KCNJ15, C8orf76, NUDT7, FRYL, BAG3, CYP26A1, RAB22A, SEC61A1, RASGRF2, DR1, POLD4, GPRC5B, FBXL15, ARHGAP6, FAM91A1, IFT74, AASS, HCAR1, MSX1, CROCCP3, CHFR, DCUN1D2, GRB10, PTPN11, PRELID1,
MFAP2, ABCG5, BSX, AFAP1, MIR26A2, CALU, CCNC, MED27, MTCH1, GNG5, SHPRH, GOLGA8A, CREB3, RNF19A, EIF1AX, NME3, DSG1, NOP53, EVI2B, MLEC, BCO1, CCL27, EVX2, RSRC2, GZMM,
DDB1, NCAPG, PINK1, CCDC121, GALNT15, GTF3C5, ADAM1A, OSBPL7, MIR3913-1, RCAN3AS, ANKRD13D, GGCT, HACL2, KLHL12, METTL25B, KIAA2013, ADGRG3, PBK, RPS10, CHD7, KLHL15, BCAT1, IL12A, GAGE4, ATP7B,
EFHC1, BCL10, COX18, CCNB1IP1, CDC123, SDS, C8orf44-SGK3, LOC100129931, CEP89, ICAM3, RHOD, PDE12, BCAP31, POR, ART3, RASL11A, PHACTR4, CHST9, ODAPH, CCDC157, ACTG1, LRRC40, KDM4B, LOC100130987, HAGH,
MIR4658, NPL, PCSK7, LRRC46, AVPI1, DRC9, MRPL24, GPHN, SDHAF2, B3GAT3, NUDT16L2P, RTKN, DNAJC18, MAU2, CAVIN1, CCL25, BRD9, RTN4IP1, DTD1, SKA2, DISC1, IARS2, REX1BD, NANS, PSMG1,
C1GALT1, NR0B2, CDKN2D, RNF182, MAGEA12, PRDM1, ATP6AP1, ATP8B1, RABL6, EFNB1, HSPA2, HECTD3, RWDD4, LHB, F3, ADCYAP1, LAMTOR3, B9D1, LRIF1, SCARNA16, CDCA3, OXTR, ARHGAP33, CASKIN1, RNASEL,
KRTAP12-4, MRPS9, GIMAP6, LENEP, LINC01599, CETN3, IDUA, AUH, PANX1, NBR2, CHCHD6, JPH2, EXOSC7, PABIR1, BMP10, NKIRAS1, PSTPIP1, GDF10, HYCC1, NT5DC2, MKLN1, IMMP2L, ILRUN, NSL1, PSPN,
PIDD1, SCAMP5, N4BP2, MICOS10-NBL1, CXCR5, PRICKLE1, ROGDI, GEMIN2, NCDN, INE1, MIR4758, IKZF1, HEXIM1, CCT6A2P, LOC100289561, ATP8A2, GPR157, MGC72080, FBXW8, ARSB, NFYA, CLASRP, CDX2, CHD1L, VPS35L,
MIMS1, RAB11FIP3, BCCIP, PLEKHG6, PABPC4, GRIK4, AMH, MIR942, B3GNT4, SLC35E1, MRPL18, HELQ, FAM167A, CDCA7L, NADK, GJA3, LOC100506585, ACTL10, ATP5F1B, MTCL1, ESPN, RFX5, PRPSAP1, FGF5, LAMP2,
ALDH16A1, DEPDC7, PGD, GSTM3, DNA2, PIF1, NBN, LINC01465, DBF4, LMNA, PLK5, SINHCAF, NLRC4, POP1, CCDC171, INTS3, DDX54, AKAP12, MIR4707, B4GALT7, CFAP69, PPP2R2C, APBB1, CEP95, PALM2AKAP2,
BEND6, MAP1B, SLC6A1, CA7, MYL12A, LOC148709, PET100, IL9R, HMCN1, MIR455, ALG12, AKR1B10, MIR451B, RYR3, MIR223, MIR3202-1, PRPF38A, EVA1C, SELE, METTL25, MIR4783, MIR548K, OR1B1, CYP39A1, ZNG1E,
C8orf82, KCNH4, NEK2, RGS11, CISD1, BPIFB6, MRPS21, IMMT, L3MBTL1, SLC17A7, CYTH2, CSNK2A2, EIF3G, C17orf75, RPS21, FAM149A, ORMDL3, ADNP, ALOX5, OSBPL8, CHMP4B, SLC7A11, CCDC59, SCARNA22, CCN1,
MOAP1, HERC4, EIF3E, GABRG3, SACK1A, BRD8, LOC644961, KNOP1, MARCHF8, RLIG1, PUS1, NXT2, MTUS1, DHX37, GPC1, PIGU, ERGIC1, RPS15A, PODNL1, B9D2, RAC1, CHM, LRRTM2, ELP3, DAAM1,
SELENOP, COQ4, OR1K1, HINT3, PUS10, ARAP1, MIRLET7D, PXT1, MTA2, ARL13A, SVBP, MIR889, MGC12916, ATXN2L, GULP1, NR4A3, SLC39A3, PSMG3, MBD1, ARHGEF12, GRAMD1A, CRIP1, GDF1, S100A8, RRN3P3,
AHCY, ERAS, LATS2, ADD3, ADAMTSL4, LOC729609, FBXL18, GNPTG, BAIAP2L2, MKNK1, CSE1L, CD300LG, MCM4, PEAK3, ACBD7, MRPL14, AKAP8, MTRES1, GFRA2, ADRB1, COX7B, FEZ2, CRIPT, IL17A, PDK2,
KYAT1, LENG8, CTR9, DNAJC22, STN1, OIP5-AS1, CASP10, KTN1-AS1, LOC113230, GATAD2B, ANKRD50, EIF1, PARP9, ACBD5, MIR3131, PLB1, KDM4A, PAFAH1B3, TENT4B, LOC100506844, ADAMTS4, MIR4720, DIP2A, EFCAB12, IBA57,
MEN1, SLC22A8, KBTBD4, PREP, LARS1, SCN5A, NMT1, MIR3939, MYH9, MIR4274, ADGRF5, LRP1, KCNH1, BCO2, MX1, KIF3B, CCDC169, MIR195, MTERF3, SLC25A13, MRPL45P2, KCMF1, ECSIT, PPAN, OBSL1,
MBIP, BFAR, RASGEF1C, C6orf120, ORAI3, DIRAS2, SERINC1, ERI3, IMPA2, PDCD1LG2, ATE1, EYA3, KPNA4, MIX23, SPMIP3, CECR7, PPP1R9B, MCOLN1, MSTO1, AIM2, SNHG28, DGKH, RNF39, MIR1265, NOP16,
HSD3B7, ABO, CFD, RABIF, MELTF, LRP8, B3GAT2, CCDC3, PUDP, ABCC13, RBM12, PRPF38B, SAR1B, DNAAF1, TRIR, MIR1908, F7, CHMP3, ASCC3, ATM, ISM2, KIF23, CUL7, DLGAP4, LOC286367,
NDUFAF3, GOLGA3, RWDD1, MTFMT, CAV2, MAP2K5, MTFR2, KLHDC8B, ERCC4, RPL27, DUSP15, DNMT3B, CR1L, CROT, BRD7, MGME1, CHPF, PCBP1-AS1, LOC642846, RFXANK, GFRA3, FAT1, MRPL21, MEIS1, SLC38A2,
NME1-NME2, KPNA6, FXR1, RPL23AP53, OR2G3, FGF22, MMP17, ABITRAM, JKAMP, DHRS7B, AK2, CA9, ASAH1, FSTL3, CENPQ, SGCB, LY86-AS1, DMXL1, CHKB, PJA2, MRPS10, AGPAT4, BDP1, PCGF5, HOXD8,
DYNC1H1, MGAT4B, CLPP, POLR2J3, LOC100131564, RAB32, CEP112, PGBD2, POLR2L, INTS15, RIMS4, RIDA, ADTRP, LLGL1, MRPS17, RPA1, MYOZ1, MAN2C1, RAB7A, MSRA, KCNQ2, BAMBI, PLAG1, GPHRB, HECA,
LINS1, CIMIP5, EFR3B, CTU1, GART, MIR145, RRP9, MIR639, AAAS, PCBD2, POLR3G, DNAH7, PRXL2C, B3GALT5-AS1, MRFAP1L1, PLK1, MED26, REDIC1, ALPL, COPRS, KRTCAP2, SERBP1, PEX6, CABP4, SCARA5,
POMGNT1, CCT6A, RPL28, POMGNT2, SMC3, PGRMC1, OAZ3, RTN3, CARNMT1, IRS2, POTEH, MIR548H2, OPN3, HIP1, ADAMTS7, RASA4, CSGALNACT2, NCF2, GEMIN8, HOXC8, LOC399715, DYRK3, ABHD1, IQCB1, FARSA,
SIGLEC9, PPP2R5E, RPL38, OLFM2, SERPINI1, NT5DC1, DUT, KIF18A, METTL18, ATOSA, MIR4723, RHOC, PDK4, MIR93, RAPGEF3, DCLRE1A, SELENOT, PALM3, MBNL1, SCNN1A, CTSE, PLEKHG3, PLVAP, RPLP0, GEN1,
PCOLCE2, CORIN, MIR4466, HRAS, NRG2, RLIM, PDCL3, DDX6, AMPD3, MLF2, POMK, MIR4736, C4orf46, ERP29, KCNJ2, PITPNA, DENND2A, DAG1, OAS3, RSPH6A, CXorf38, DMAP1, CENPA, MTHFD2L, GAGE2C,
ANAPC16, DEGS2, ANKRD34A, C11orf96, CPPED1, FLNC, MAPK9, ELL2, SERINC4, FMNL3, RNF213, MRPS16, LOC339568, HAPSTR1, C19orf25, GPR45, GCH1, SERINC3, SEPTIN11, ADSL, ARL2BP, HSPA13, GOLPH3, PMS2P5, ARFIP1,
KLHL7, BMERB1, FA2H, SDHAF3, PTK2, MIP, C5AR1, CFAP141, CYP27B1, ACVR1, DAO, MAP3K7, NACA2, OR52D1, CXCL2, DDX31, S100A10, NECAP1, OPLAH, LINC00574, GOT1, ADAM10, RPS7, GCHFR, FLJ45079,
RIPOR3, PRR16, RNASE8, FXYD3, RPL36A-HNRNPH2, FHIP1B, ERLEC1, LY75, RBFOX2, LOC283856, RAB3IP, FAM107B, NIPA1, LOC100294362, LCN10, H2BC13, PDS5B, PRR15L, DEFB1, DIAPH3, CYP19A1, POLG2, MIR191, CAMKK1, MSANTD3,
P2RY8, PNPLA2, MIR634, CCDC39, LTK, PDXK, NAA50, APOC1, MAPT, RAB11FIP1, NUP133, PLXNB3, NBL1, RAP1A, SLFN13, HEATR1, SF3B6, RPS13, FGFR1, GALNT10, OTUD5, CTSD, FGF1, RANBP3, CORO2A,
KRTAP10-2, SAP30L, SAMTOR, MIR1249, RUMY2, CDADC1, NPAS4, ARMCX5, ERVMER34-1, LOC100132356, NR4A1, F2R, BLMH, ABCC5, MIR4508, HAUS6, DHX40, EPCAM, CA14, DBN1, PREB, RP9, MIR642A, AHI1, MIR602,
SLC16A5, LYPD4, FAM86DP, CHEK2, RPL15, GAS5, MRPL2, CXCL3, MIR611, ANOS1, ATXN3, EPM2AIP1, DOCK7, MIR378E, PHF8, DNAJA2, GIPR, ASF1A, ACTA1, CRTC2, MRPL12, ICAM2, API5, MNS1, DSC3,
ODR4, CHPT1, KCNK5, CABYR, MUC12, CCT8L2, CARINH, CTDSP2, ADAMTS1, HNRNPA3, PAMR1, NDFIP2, FAM151B, CLDN17, CD79A, MED13L, CDH22, KCNG4, SLC13A4, COL6A4P1, LOC646626, MIR4314, NDFIP1, DNAJB1, PLEKHB2,
IREB2, CCL7, CSNK1A1, SELENBP1, MKRN3, RCHY1, LRRC8E, EPB41L4B, ATP2A1, SLIT3, LOC643339, CLN5, CEP55, MIR3124, MIR22HG, CCNF, SBK3, KGD4, SERF2, CMTM4, DNAI7, MIOX, GRAMD1C, IRF2BPL, MIR3677,
RIPK2, KANK3, EHD4, C8orf74, RRAGD, MBOAT1, PSMA1, C12orf60, PRORP, HNRNPUL2, FBXL19-AS1, MST1R, BIK, PDIA6, CCND3, MIR154, SLC25A39, ELK4, LMAN2L, FLVCR1-DT, DUSP21, AKAP1, OR2S2, NDUFA5, LPXN,
MSMO1, NES, ANXA3, SHROOM3, RPL13A, HSPB2-C11orf52, CIBAR2, MIR632, MIR3650, MRPS24, DUSP12, MASTL, CCR9, SLC7A7, DPEP2, IRF7, ACSM6, EPM2A, MLF1, PMM2, SCT, HAPLN3, NANP, NEK7, SLC2A4RG,
FTSJ1, AKR7A2, PDE9A, DYNC2LI1, AK7, IRAK1, FBXO7, MIR193B, NIPBL, KLHL2, PDGFA, IFITM2, HNRNPR, MED11, PTTG1, GHR, SAT2, EIF2B4, PNRC2, KRT42P, MTMR12, RPS6KB2, SEC23IP, PHF2P1, GRM1,
LYRM2, FEM1B, CLPTM1, HECW1, GPR26, OR52B4, ITGA1, CDV3, S100A13, H4C9, ALDOA, RAD21L1, SLC15A3, CBY1, DAPK1, OR5K3, SLMAP, FLT4, BCAS4, SBK2, PRKAR1B, INO80, MCU, GATA3, LINC00251,
ARPC2, OXLD1, CCL19, RAB5A, COX16, PNKP, OSTM1, OSBPL2, LOC284080, CPNE8, HMGN2, FANCM, GPAT4, ELOVL7, POLR2I, MIR4519, PGAM5, PAQR3, COBL, RHEX, DDX11L9, KCNK7, ARHGEF6, LPAR5, RARS1,
EHBP1, APBA1, COQ5, SLC35E2B, FNDC11, PIP5K1C, MIR378F, KCNA2, GPR119, AMMECR1L, MAP4K1, S100A14, NUB1, DPF1, RBCK1, KANSL1L, RGS5, MAGEA8, CALCOCO2, CD1D, CSTF2, AJAP1, CCDC28A, MEOX1, SECTM1,
ABCA8, PRPF40A, MYOM1, MISP, SFPQ, RNF122, CPT1A, NDUFS2, FOXK1, MIR1260A, PPP1R15B, HNRNPA1L2, PDE5A, DSE, CCDC78, CXorf65, FGA, INTU, RNF34, MIR1293, FBXO48, RAB39A, RBM27, HSF1, AURKA,
EPHA3, ABHD2, AGRP, KCTD13, CHRM2, NUDT16L1, MIR3189, POLA1, C14orf119, H2AC8, S100A4, LINC00474, FNBP1L, KDM5A, BBS9, EEF1AKMT2, COL9A3, NECTIN2, CAMKK2, MIR1231, OR5C1, FAM120C, FGF2, SIK1, LCP2,
ODF2L, HEY1, CEP85, HID1, C20orf141, LINC00479, CCDC87, CCER1, CNOT7, CNIH1, GAN, MIR326, CPA1, AHSA1, CRYAB, LOC143666, FSBP, MSX2P1, AKAP11, NDUFB8, RASL10A, MEIG1, FABP5, MIR4676, LINC01600,
C6orf52, PYROXD1, LOXL3, APEH, CRYL1, RTTN, HIF1AN, GRM6, HEXIM2, DGUOK, NAV2, LRRIQ4, ORC4, MTPAP, GIPC3, IL17RC, FAM43A, RELL2, HCFC1, DDX20, MRPL20, QKI, MINDY2, JAG2, CDIN1,
DNAJC7, GRB7, CRLS1

Link: http://www.ncbi.nlm.nih.gov/gene/3065
